# imaginal disc-derived wing morphogenesis

Organism: Drosophila melanogaster
Source: Gene Ontology annotations
Aspect: biological process
Evidence codes: IDA direct assay; IEA electronic annotation; IEP expression pattern; IGI genetic interaction; IMP mutant phenotype; ISS sequence or structural similarity; NAS non-traceable author statement; TAS traceable author statement

The process in which the anatomical structures of the imaginal disc-derived wing are generated and organized. The wing is an appendage modified for flying.

Genes annotated directly (129):
- aos (argos): involved in, IMP PMID:12930782; IMP PMID:16648592
- ap (apterous): involved in, TAS PMID:12119094; IMP PMID:25840432
- ara (araucan): involved in, IMP PMID:8620542
- Arf1 (ADP ribosylation factor 1): acts upstream of positive effect, IGI with Arf6 PMID:34779478
- Arf6 (ADP ribosylation factor 6): acts upstream of positive effect, IMP PMID:34779478
- ash2 (absent, small, or homeotic discs 2): involved in, IMP PMID:12068954
- ast (asteroid): involved in, IMP PMID:16648592
- babo (baboon): involved in, IMP PMID:16648592
- bbg (big bang): involved in, IMP PMID:29326287
- bi (bifid): involved in, IMP PMID:16648592; IEP PMID:20178599
- blo (bloated): involved in, IMP PMID:9755209
- brk (brinker): involved in, IMP PMID:16648592
- bs (blistered): involved in, IMP PMID:16648592; IMP PMID:9550715
- Bx (Beadex): involved in, IMP PMID:19162004; IGI with ap PMID:9744867; IMP PMID:9744867
- by (blistery): involved in, NAS PMID:10864456; IMP PMID:12874122; IMP PMID:9136017
- Cbl (Cbl proto-oncogene): involved in, IMP PMID:16648592
- cg (combgap): involved in, IMP PMID:10976041
- Chd1 (Chromodomain-helicase-DNA-binding protein 1): involved in, IMP PMID:18202396
- Chi (Chip): involved in, IMP PMID:10835358
- cos (costa): involved in, IMP PMID:16648592
- crol (crooked legs): involved in, IGI with if PMID:10753511; IGI with mys PMID:10753511; IMP PMID:10753511
- CSN8 (COP9 signalosome subunit 8): involved in, IMP PMID:18298797
- ctp (cut up): involved in, IMP PMID:15020714
- Cul3 (Cullin 3): involved in, IMP PMID:15511641
- cv-2 (crossveinless 2): involved in, IMP PMID:16648592
- Dad (Daughters against dpp): involved in, IMP PMID:16648592
- Delta (delta): involved in, IMP PMID:15829515
- Dok (Downstream of kinase): involved in, IMP PMID:16339186
- dpp (decapentaplegic): involved in, IMP PMID:11136981; IMP PMID:16648592; IMP PMID:8616891; IMP PMID:8632795; 2 more
- Dr (Drop): involved in, IMP PMID:11546743
- Drak (Death-associated protein kinase related): involved in, IMP PMID:20573980
- drk (downstream of receptor kinase): involved in, IMP PMID:16648592
- ds (dachsous): involved in, IMP PMID:16169485; IMP PMID:16687445
- Duox (Dual oxidase): involved in, IMP
- dve (defective proventriculus): involved in, IMP PMID:12874133
- dy (dusky): involved in, IGI with m PMID:12615963; IMP PMID:12615963
- EcR (Ecdysone receptor): involved in, IGI with if PMID:10753511; IGI with mys PMID:10753511; IMP PMID:10753511
- ed (echinoid): involved in, IMP PMID:16648592
- Egfr (Epidermal growth factor receptor): involved in, IMP PMID:10995384; IMP PMID:12930782; IMP PMID:14536058; IMP PMID:16648592
- emc (extra macrochaetae): involved in, IGI with Egfr PMID:10072780; IGI with vn PMID:10072780; IMP PMID:10072780
- Fhos (Formin homology 2 domain containing): involved in, IMP PMID:24553290
- flw (flapwing): involved in, IMP PMID:15269282
- fng (fringe): involved in, IDA PMID:7671307; IMP PMID:7954826
- fog (folded gastrulation): involved in, IMP PMID:24222713
- frc (fringe connection): involved in, IMP PMID:11533661
- fry (furry): involved in, IMP PMID:11526084
- ft (fat): involved in, IMP PMID:16687445; IMP PMID:1959133
- fw (furrowed): involved in, IMP PMID:9006078
- Galphas (G protein alpha subunit s): involved in, IMP PMID:8962088
- Gclc (Glutamate-cysteine ligase catalytic subunit): involved in, IMP PMID:26851457
- Gprk2 (G protein-coupled receptor kinase 2): involved in, IMP PMID:17483466; IMP PMID:20844016
- hh (hedgehog): involved in, IMP PMID:8287482
- hth (homothorax): involved in, IMP PMID:16778079
- if (inflated): involved in, TAS PMID:10936444; IEP PMID:8898242; IMP PMID:8898242
- jumu (jumeau): involved in, IMP PMID:10940625
- kis (kismet): involved in, IMP PMID:21146514
- kn (knot): involved in, TAS PMID:12717815
- ksr (kinase suppressor of ras): involved in, IMP PMID:16648592
- LanB1 (LanB1): involved in, IMP PMID:34496252
- lft (lowfat): involved in, IMP PMID:19710173
- ltl (larval translucida): involved in, IMP PMID:21266407
- m (miniature): involved in, NAS PMID:12172795; IGI with dy PMID:12615963; IMP PMID:12615963
- Mad (Mothers against dpp): involved in, IMP PMID:16648592; IMP PMID:8632795; IEA
- mam (mastermind): involved in, IMP PMID:16648592
- Med (Medea): involved in, IMP PMID:11290719
- mew (multiple edematous wings): involved in, TAS PMID:10936444; IEP PMID:8898242; IMP PMID:8898242
- mir-932 (mir-932 stem loop): involved in, IMP PMID:23453925
- mir-9a (mir-9a stem loop): involved in, IGI with Bx PMID:19162004; IMP PMID:19944676
- mirr (mirror): involved in, IMP PMID:9584101
- Mrtf (Myocardin-related transcription factor): involved in, IMP PMID:15314239
- msk (moleskin): involved in, IMP PMID:16308331
- mthl1 (methuselah-like 1): involved in, IGI with fog PMID:24222713
- mwh (multiple wing hairs): involved in, IMP PMID:11526084
- MYPT-75D (Myosin phosphatase targeting subunit 75D): involved in, IMP PMID:15269282
- mys (myospheroid): involved in, IMP PMID:34496252; IMP PMID:38367779
- N (Notch): involved in, IMP PMID:10681430; IMP PMID:12782270; IMP PMID:14536058; IMP PMID:18987026; 1 more
- neur (neuralized): involved in, IMP PMID:15829515
- nmo (nemo): involved in, IMP PMID:11231065
- osa (osa): involved in, IMP PMID:16648592
- p38b (p38b MAP kinase): involved in, IDA PMID:10022918
- pan (pangolin): involved in, IMP PMID:12730381; ISS; IEA
- pcm (pacman): involved in, IMP PMID:18547166
- Pcyt1 (Phosphocholine cytidylyltransferase 1): involved in, IMP PMID:14536058
- PDZ-GEF (PDZ domain-containing guanine nucleotide exchange factor): involved in, IMP PMID:16818452
- Pka-C1 (Protein kinase, cAMP-dependent, catalytic subunit 1): involved in, IMP PMID:7867062; IEA
- Pka-C3 (Protein kinase, cAMP-dependent, catalytic subunit 3): involved in, IMP PMID:16648592; IEA
- pnt (pointed): involved in, IMP PMID:16648592
- pnut (peanut): involved in, IMP PMID:34496252
- Poxn (Pox neuro): involved in, IMP PMID:11277402
- psq (pipsqueak): involved in, IMP PMID:16648592
- ptc (patched): involved in, IMP PMID:16648592
- put (punt): involved in, IGI with tkv PMID:8616891
- Raf (Raf oncogene): involved in, IMP PMID:12930782
- Ras85D (Ras oncogene at 85D): involved in, IMP PMID:12930782; IMP PMID:16648592
- RasGAP1 (Ras GTPase activating protein 1): involved in, IMP PMID:16648592
- rhea (rhea): involved in, IMP PMID:34496252
- rho (rhomboid): involved in, IMP PMID:16648592
- rl (rolled): involved in, IMP PMID:16308331
- S (Star): involved in, IMP PMID:16648592
- sax (saxophone): involved in, IMP PMID:16648592; IMP PMID:20381612; IMP PMID:9006069; IMP PMID:9827802
- sbb (scribbler): involved in, IMP PMID:16648592
- scw (screw): involved in, IMP PMID:9827802; IEA
- sd (scalloped): involved in, IMP PMID:16648592; IDA PMID:9869635
- Sdb (SAXO downstream of blistered): involved in, IMP PMID:34496252
- Septin1 (Septin 1): involved in, IMP PMID:34496252
- Septin5 (Septin 5): involved in, IMP PMID:34496252
- Ser (Serrate): involved in, IMP PMID:15829515
- shn (schnurri): involved in, IGI with dpp PMID:11071762; IMP PMID:11071762
- shot (short stop): involved in, IMP PMID:34496252
- SMC3 (Structural maintenance of chromosomes 3): involved in, IMP PMID:22563761
- smo (smoothened): involved in, IMP PMID:20844016
- Smox (Smad on X): involved in, IMP PMID:11290719; IEA
- spi (spitz): involved in, IMP PMID:16648592
- Src42A (Src oncogene at 42A): involved in, IMP PMID:16648592
- Stim (Stromal interaction molecule): involved in, IMP PMID:18950512
- svr (silver): involved in, IMP PMID:16556608
- tkv (thickveins): involved in, IMP PMID:16648592; IMP PMID:20381612; IGI with dpp PMID:8044838; IMP PMID:8044838; 4 more
- tnc (tenectin): involved in, IMP PMID:20152825
- trc (tricornered): involved in, IMP PMID:11526084
- Trl (Trithorax-like): involved in, IMP PMID:16648592
- tsh (teashirt): involved in, IMP PMID:16648592
- unk (unkempt): involved in, IMP PMID:1339381
- vg (vestigial): involved in, IDA PMID:9869635
- vn (vein): involved in, IMP PMID:10995384
- wg (wingless): involved in, IMP PMID:9501029
- wls (wntless): involved in, IMP PMID:16678096
- wmd (wing morphogenesis defect): involved in, IMP PMID:16648592
- Ype (Yippee): involved in, IMP PMID:35266526
- zfh2 (Zn finger homeodomain 2): involved in, IMP PMID:12591247

Genes annotated directly: involved in, IEA (9):
Actbeta, CadN, CG12069, daw, gbb, mav, myo, Pka-C2, trol

Further genes annotated to more specific terms (143):
zip, grk, Su(H), ics, Rac1, stck, Dys, cv-c, how, Past1, sqh, salm, pio, par-1, Axn, arm, dachs, shg, dpy, frtz, Vang, elgi, peng, sgg, Mkp3,
sfl, tsr, Asx, Snr1, spen, ck, sno, pot, S6kII, Hs6st, Dg, tok, anchor, ct, Rho1, parvin, arr, sn, cv-d, Fkbp14, Su(var)3-3, sca, Rbfox1, EloA, Lpt,
Timp, cmb, fz2, H, EloC, Hr51, Gug, mir-1, Rok, inv, tx, ebi, Spn88Ea, qua, cnk, fuss, Socs36E, Galphao, Cdc42, dlp, Mbs, hyx, Osi17, jing, dgo,
Bap170, scrib, corto, EloB, brm, step, tay, Hipk, Rbsn-5, en, Nost, tld, RhoGEF2, Shc, Plzf, sog, caup, app, Dll, Phm, smp-30, ATP6AP2, Gli, Nedd4, Zyx,
vri, px, dally, Cip4, GEFmeso, salr, Rap1, LIMK1, nw, disco-r, net, alphaSnap, tow, lgs, sha, peg, fj, p115, Rabex-5, Su(dx), nord, fz, pygo, heph, cora,
pk, l(2)gd1, Pgcl, in, Lpin, Atx-1, Pal1, Ilk, Dd, Mtl, mor, dsh, flr, f, Grasp65, stan, Usp8, cic

Identifier: GO:0007476
Synonyms: wing morphogenesis
Parent terms: is a imaginal disc-derived appendage morphogenesis; is a post-embryonic appendage morphogenesis; part of wing disc morphogenesis
Child terms with annotated genes: imaginal disc-derived wing vein specification (53); imaginal disc-derived wing vein morphogenesis (46); imaginal disc-derived wing margin morphogenesis (54); imaginal disc-derived wing hair organization (48); regulation of imaginal disc-derived wing size (14); imaginal disc-derived wing expansion (8); cell elongation involved in imaginal disc-derived wing morphogenesis (11); cell proliferation involved in imaginal disc-derived wing morphogenesis (1); regulation of cell proliferation involved in imaginal disc-derived wing morphogenesis (2)
